Organism: Homo sapiens
Source: Enrichr library Rummagene kinases
Set type: gene sets mined from supplementary tables of open-access papers
Resource: https://rummagene.com/

Genes (38):
- ATP11C (ATPase phospholipid transporting 11C (ATP11C blood group))
- CADM2 (cell adhesion molecule 2)
- CLIP4 (CAP-Gly domain containing linker protein family member 4)
- CSRP2 (cysteine and glycine rich protein 2)
- DNAJC16 (DnaJ heat shock protein family (Hsp40) member C16)
- DTX4 (deltex E3 ubiquitin ligase 4)
- EDNRB (endothelin receptor type B)
- EPB41L3 (erythrocyte membrane protein band 4.1 like 3)
- ERICH1 (glutamate rich 1)
- FYCO1 (FYVE and coiled-coil domain autophagy adaptor 1)
- GOLPH3L (golgi phosphoprotein 3 like)
- HIPK4 (homeodomain interacting protein kinase 4)
- IRAG2 (inositol 1,4,5-triphosphate receptor associated 2)
- KCNC3 (potassium voltage-gated channel subfamily C member 3)
- KLHDC1 (kelch domain containing 1)
- KPNA4 (karyopherin subunit alpha 4)
- LDLRAP1 (low density lipoprotein receptor adaptor protein 1)
- LEMD2 (LEM domain nuclear envelope protein 2)
- MEF2C (myocyte enhancer factor 2C)
- NBEA (neurobeachin)
- NUMA1 (nuclear mitotic apparatus protein 1)
- PELI1 (pellino E3 ubiquitin protein ligase 1)
- PHLPP2 (PH domain and leucine rich repeat protein phosphatase 2)
- PIGA (phosphatidylinositol glycan anchor biosynthesis class A)
- PRPF8 (pre-mRNA processing factor 8)
- PTPN5 (protein tyrosine phosphatase non-receptor type 5)
- SH3GL2 (SH3 domain containing GRB2 like 2, endophilin A1)
- STK40 (serine/threonine kinase 40)
- TMCC1 (transmembrane and coiled-coil domain family 1)
- TNR (tenascin R)
- TRIM38 (tripartite motif containing 38)
- TSC22D2 (TSC22 domain family member 2)
- TSSK4 (testis specific serine kinase 4)
- WDR13 (WD repeat domain 13)
- ZC3H12C (zinc finger CCCH-type containing 12C)
- ZNF691 (zinc finger protein 691)
- ZNF746 (zinc finger protein 746)
- ZNHIT6 (zinc finger HIT-type containing 6)

Gene list: PMC10290283-biol-2022-0622-sm3.pdf-142-SCYL3 SCYL3
Study: PMC10290283
